structural brain anomalies with impaired intellectual development and craniosynostosis
Homo sapiens, GenCC gene-disease validity submissions

Identifier: MONDO:0032892

Genes (1):
- ZIC1 (Zic family zinc finger 1): moderate (autosomal dominant, Ambry Genetics); limited (unknown, Labcorp Genetics (formerly Invitae)) PMID:11756505 PMID:21307096; strong (autosomal dominant, PanelApp Australia) PMID:26340333 PMID:30391508
